HPO Gene-Disease Associations
Organism: Homo sapiens
Source: Harmonizome
Phenotype-causing gene mutations of human phenotypes from disease knowledgebases

GJB2, POMP (honeycomb palmoplantar keratoderma)
APC, BMPR1A, MLH1, MSH2, SMAD4 (duodenal carcinoma)
NDP (peripheral vitreous opacities)
ATXN3 (chronic pain; Persistent pain, usually defined as pain that has laster longer than 3 to 6 months. (Human Phenotype Ontology, HP_0012532))
RFX6 (jejunal atresia; A developmental defect resulting in abnormal closure, or atresia of the tubular structure of the jejunum. (Human Phenotype Ontology, HP_0005235))
GALT, KLHL3, NEUROG3, SLC4A4, WNK4 (hyperchloremic acidosis)
KRT14, PORCN, TERC (reticular hyperpigmentation; Increased pigmentation of the skin with a netlike (reticular) pattern. (Human Phenotype Ontology, HP_0007588))
EZH2, HRAS (deep-set nails; Deeply placed nails. (Human Phenotype Ontology, HP_0001814))
LAMP2, SBDS (myocardial necrosis)
ACVRL1, DOCK8, ENG (abnormality of the subarachnoid space; Abnormality in the space in the meninges beneath the arachnoid membrane and above the pia mater that contains the cerebrospinal fluid. (Human Phenotype Ontology, HP_0012703))
TRPV4 (scapular muscle atrophy; Atrophy of the muscles that are responsible for moving the scapula, which are the levator scapulae, the infraspinatus muscle, the teres major, the teres minor, and the supraspinatus muscle. (Human Phenotype Ontology, HP_0009060))
CLCN1, SCN4A (handgrip myotonia; Difficulty releasing one's grip associated with prolonged first handgrip relaxation times. (Human Phenotype Ontology, HP_0012899))
TTR (constrictive median neuropathy; Injury to the median nerve caused by its entrapment at the wrist as it traverses through the carpal tunnel. Clinically, constrictive median neuropathy is characterized by pain, paresthesia, and weakness in the median nerve distribution of the hand. (Human Phenotype Ontology, HP_0012185))
MLYCD, MNX1 (chronic constipation; Constipation for longer than three months with fewer than 3 bowel movements per week, straining, lumpy or hard stools, and a sensation of anorectal obstruction or incomplete defecation. (Human Phenotype Ontology, HP_0012450))
CTNS (peripheral retinopathy)
VCP (frontal cortical atrophy; Atrophy of the frontal cortex. (Human Phenotype Ontology, HP_0006913))
CSF3R (elevated leukocyte alkaline phosphatase; An increased alkaline phosphatase activity measured within leukocytes. (Human Phenotype Ontology, HP_0008318))
TRPV4 (flared lower limb metaphysis; The presence of a splayed (i.e.,flared) metaphyseal segment of one or more long bones of the leg. (Human Phenotype Ontology, HP_0030307))
PNPLA6 (spinocerebellar atrophy; Atrophy affecting the cerebellum and the spinocerebellar tracts of the spinal cord. (Human Phenotype Ontology, HP_0007263))
GSN, OSMR, TGFBI (lattice corneal dystrophy)
DYM, LMX1B, ORC1, SCARF2 (abnormality of the glenoid fossa; An anomaly of the glenoid fossa, also known as the glenoid cavity, which is the articular surface of the scapula that articulates with the head of the humerus. (Human Phenotype Ontology, HP_0011912))
F9, GGCX, MGAT2, VKORC1 (reduced factor ix activity; Decreased activity of coagulation factor IX. Factor IX, which itself is activated by factor Xa or factor VIIa to form factor IXa, activates factor X into factor Xa. (Human Phenotype Ontology, HP_0011858))
SLC52A3 (progressive inspiratory stridor)
GNPAT (stippled calcification proximal humeral epiphyses)
TRPV4 (severe carpal ossification delay)
KIF21A, PHOX2A (bilateral ptosis)
BCS1L, PDHA1 (chronic lactic acidosis; A chronic form of lactic acidemia. (Human Phenotype Ontology, HP_0004925))
ENAM (yellow-brown discoloration of the teeth)
DPYD, DPYS (reduced dihydropyrimidine dehydrogenase activity)
BEST1 (chorioretinal hypopigmentation or hyperpigmentation)
